Disease: Cancer, Embryonal and Mixed
Species: Homo sapiens
Database: DisGeNET, curated associations
UMLS: C0751365
Class: Neoplastic Process

Associated genes (15):
- BUB1B (BUB1 mitotic checkpoint serine/threonine kinase B): score 0.30; CTD; 1 papers
- CD9 (CD9 molecule): score 0.30; CTD; 1 papers
- DMRT1 (doublesex and mab-3 related transcription factor 1): score 0.30; CTD; 1 papers
- PHC1 (polyhomeotic homolog 1): score 0.30; CTD; 1 papers
- ERCC1 (ERCC excision repair 1, endonuclease non-catalytic subunit): score 0.30; CTD; 1 papers
- ERCC4 (ERCC excision repair 4, endonuclease catalytic subunit): score 0.30; CTD; 1 papers
- KITLG (KIT ligand): score 0.30; CTD; 2 papers
- POU5F1 (POU class 5 homeobox 1): score 0.30; CTD; 1 papers
- SCNN1A (sodium channel epithelial 1 subunit alpha): score 0.30; CTD; 1 papers
- SLC2A3 (solute carrier family 2 member 3): score 0.30; CTD; 1 papers
- TRIP13 (thyroid hormone receptor interactor 13): score 0.30; CTD; 1 papers
- GDF3 (growth differentiation factor 3): score 0.30; CTD; 1 papers
- ATF7IP (activating transcription factor 7 interacting protein): score 0.30; CTD; 1 papers
- NANOG (Nanog homeobox): score 0.30; CTD; 1 papers
- DPPA3 (developmental pluripotency associated 3): score 0.30; CTD; 1 papers
